Organism: Homo sapiens
Source: Alliance of Genome Resources disease annotations
Evidence codes: IAGP association of genotype and phenotype; IDA direct assay; IEP expression pattern

Associated genes (10):
- BAX (BCL2 associated X, apoptosis regulator): marker, IEP PMID:17390059
- CTNNB1 (catenin beta 1): marker, IEP PMID:16822086
- H19 (H19 imprinted maternally expressed transcript): implicated, IDA PMID:10521301
- NME1 (NME/NM23 nucleoside diphosphate kinase 1): implicated, IAGP PMID:7518576
- NME2 (NME/NM23 nucleoside diphosphate kinase 2): implicated, IAGP PMID:7518576
- PGM1 (phosphoglucomutase 1): implicated, IAGP PMID:5259759
- PGM3 (phosphoglucomutase 3): implicated, IAGP PMID:5259759
- TERT (telomerase reverse transcriptase): marker, IEP PMID:12168080
- TYMP (thymidine phosphorylase): marker, IEP PMID:10886088
- WNT2B (Wnt family member 2B): marker, IEP PMID:16822086

Further genes annotated to more specific terms (5):
- FOXO3 (forkhead box O3)
- GPC3 (glypican 3)
- KRAS (KRas proto-oncogene, GTPase)
- PITX2 (paired like homeodomain 2)
- SMARCB1 (SWI/SNF related BAF chromatin remodeling complex subunit B1)

Disease: teratoma
A germ cell and embryonal cancer that is an encapsulated tumor with tissue or organ components resembling normal derivatives of all three germ layers.
Identifier: DOID:3307
Synonyms: dysembryoma; dysembryomas; teratoid tumor; teratoid tumors; teratomas
Parent terms: is a germ cell and embryonal cancer
Child terms with annotated genes: atypical teratoid rhabdoid tumor (2); mature teratoma (3)
